Organism: Mus musculus
Source: Mouse Genome Informatics, Mammalian Phenotype annotations of single-gene genotypes

Genes whose perturbation gives this phenotype (2):
- Nrtn (neurturin): Nrtn<tm1Jmi>/Nrtn<tm1Jmi> PMID:14507865
- Tnfrsf14 (tumor necrosis factor receptor superfamily, member 14 (herpesvirus entry mediator)): Tnfrsf14<tm1Kro>/Tnfrsf14<tm1Kro> PMID:28114589

Further genes annotated to more specific terms (7):
Awat1, Awat2, ec, Far2, Hdac4, Kcna1, Kcnma1

Phenotype: abnormal blinking
anomaly in the normal reflex of closing the eyes frequently and rapidly
Identifier: MP:0001993
Synonyms: blinking abnormalities
Parent terms: is a abnormal reflex
Child terms with annotated genes: increased blinking frequency (7)
